# absent branchial arch skeleton

Organism: Xenopus laevis
Source: Xenbase phenotype annotations

Absence of branchial arch skeleton.

Genes whose perturbation gives this phenotype (8):
- hes4.L (hes family bHLH transcription factor 4 L homeolog): morpholino injection PMID:25997789
- hmga2.L (high mobility group AT-hook 2 L homeolog): morpholino injection PMID:26806704
- sf3b4.S (splicing factor 3b subunit 4 S homeolog): morpholino injection PMID:26874011
- cdh11.L (cadherin 11 L homeolog): morpholino injection PMID:32366678
- cdh11.S (cadherin 11 S homeolog): morpholino injection PMID:32366678
- sf3b4.L (splicing factor 3b subunit 4 L homeolog): morpholino injection PMID:26874011
- hmga2.S (high mobility group AT-hook 2 S homeolog): morpholino injection PMID:26806704
- hes4.S (hes family bHLH transcription factor 4 S homeolog): morpholino injection PMID:25997789

Identifier: XPO:0125159
Synonyms: missing branchial arch skeleton
